Organism: Homo sapiens
Source: Gene Ontology annotations
Aspect: biological process
Evidence codes: IEA electronic annotation

Genes annotated directly (1):
- SRP9 (signal recognition particle 9): involved in, IEA

Further genes annotated to more specific terms (5):
- CPEB2 (cytoplasmic polyadenylation element binding protein 2)
- CPEB3 (cytoplasmic polyadenylation element binding protein 3)
- EIF4A3 (eukaryotic translation initiation factor 4A3)
- RACK1 (receptor for activated C kinase 1)
- SHFL (shiftless antiviral inhibitor of ribosomal frameshifting)

GO term: negative regulation of translational elongation
Any process that stops, prevents, or reduces the frequency, rate or extent of translational elongation.
Identifier: GO:0045900
Synonyms: down regulation of translational elongation; down-regulation of translational elongation; downregulation of translational elongation
Parent terms: is a regulation of translational elongation; is a negative regulation of translation
Regulates: negatively regulates translational elongation
Child terms with annotated genes: negative regulation of cytoplasmic translational elongation (2); negative regulation of selenocysteine incorporation (1); negative regulation of translational frameshifting (2)
